# T-Cell Cytotoxic Activation

Organism: Homo sapiens
Source: Enrichr library Elsevier Pathway Collection
Set type: genes taking part in a curated pathway
Resource: http://www.transgene.ru/disease-pathways/

Genes (43):
AGER, AKT1, BGN, CCL20, CCR6, DEFB1, FOS, GNAI1, GZMB, HMGB1, HSP90B1, HSPA1A, IFNG, IL18, IL1B, IL6, IRAK1, IRAK4, JUN, KRAS, MAP2K3, MAP2K4, MAP2K6, MAP2K7, MAP3K7,
MAPK1, MAPK8, MYD88, NFKBIA, PDPK1, PRF1, S100A12, S100B, SRC, TIRAP, TLR1, TLR2, TLR4, TLR6, TLR9, TNF, TRAF6, VCAN
